Transcription factor: ZNF57 (zinc finger protein 57)
Species: Homo sapiens
Database: ChEA3 tissue library, circulatory
Content: genes co-expressed with the factor in samples of this tissue

Co-expressed genes (300):
ZNF165, RP11-577H5.1, FAM209B, H2BW2, CYP2D7, RP11-77K12.7, RFPL2, CRIP1P4, PABPC1P3, CTSG, CH17-262O2.2, TNFRSF18, RP11-767N6.2, TBCAP3, APOOP5, OR5K2, KRTCAP3, TRAV13-1, RP11-640N20.1, RP11-328L11.1, AC010150.1, TRGV3, AF277315.13, RP11-454H13.1, RP13-483F6.2,
TRAV26-1, RP11-161H23.8, FXYD7, RP11-262M14.2, RP5-1053E7.2, IL27, SUMO1P1, AC254995.1, EIF1P4, MYL11, TRBV14, HPCAL4, AKR1C7P, RP11-537I16.2, RAD1P2, RP3-323K23.3, IPMKP1, TRAJ26, CLEC4A, RP11-249C24.12, AC087651.2, RPL30P1, NSRP1P1, RP11-307O1.1, HIF1AP1,
RP11-439K3.4, CCNT2P1, CTD-3141N22.1, AC011816.1, CLECL1, FAAH2, MRPL37P1, RP11-496H1.1, KB-1410C5.4, OFD1P13Y, CXorf65, PABPC1P5, RP3-403A15.1, TRAJ53, AC208162.1, AC225828.1, AC254847.1, ATP13A5, ABHD17AP3, H2BW1, RP3-437C15.1, AC073551.1, KRASP1, CD1C, CTD-2017D15.1,
NPIPA3, RP11-478C6.4, CYCSP55, RP11-187E13.3, RP11-164N20.2, ZNF8-ERVK3-1, RPL7AP12, RPS29P13, PDCD1, RPL38P4, AC105052.1, AC104843.4, ZNF101P2, EIF1P5, RP11-829H16.5, TSPAN32, NIPA2P2, CCL15, RP11-356M17.1, RP11-178C3.6, RP4-612B18.3, AC090154.1, HPGDS, RP11-270C12.3, HSPE1P18,
HLA-DRB2, FGF21, CCDC77, ALK, RP11-511B7.1, FCER1A, OR10AE3P, FMO4, C9orf50, RP4-539M6.18, ABCG5, RP11-108B14.4, RP11-490K7.4, CRIP1P2, AMZ2P2, AF165138.7, ARSF, COX4I1P2, SMIM1, EEF1A1P39, XXBAC-BCX105G6.12, RP11-209A2.1, AC006445.6, RP11-183C12.1, RP11-753C18.8,
S100A8, OTOG, AL355480.3, CELA2A, FPR2, RP11-216N21.1, RP11-344N17.11, RP11-497K15.1, RP11-91I11.1, RP11-365O16.1, PPIAP20, ELOCP32, CYP2F1, RP11-666A8.11, PAX3, RP11-259P15.1, NDUFB4P9, RP11-504P24.5, AL353898.1, TRAF6P1, TMEM210, RP11-654E17.2, CYCSP46, MRPS21P3, SMPD4P1,
ALG10, RP11-206L10.8, RPL21P40, OR8S1, RP11-446E24.4, RP4-736I12.1, RP11-502F1.2, AC005517.3, RP11-686D22.6, RP5-994D16.12, RP11-451M19.2, SNRPGP1, CCL19, RP11-144C15.1, RP11-490D19.8, RP11-436J20.1, RP11-402J7.2, USP9YP3, LYLDT1, IGSF22, CTLA4, FRG1KP, IPO7P1, RPL36AP6, C10orf143,
RP11-25H11.1, RP11-104C4.6, RP11-193F5.4, RAC1P1, CFAP52, SEPTIN7P3, TIMM17BP1, OR1J1, MICOS10P2, BCRP3, TRGV2, RPL21P107, RPL23AP58, GZMM, CTA-242H14.1, CTB-31N19.4, RP11-112N19.1, AC006445.7, ADGRG4, CTC-559E9.6, CCT4P2, RPS26P34, LSM3P3, RFX4, BEST2,
RP5-890O15.3, RP11-212D19.4, CTB-88F18.3, RPS3AP1, RP11-122C5.2, PRKCQ, AC096649.1, DYNLL1P6, RP11-321A17.3, CDC42P6, CTC-463N11.1, YWHAZP6, RPL5P20, RP11-157F20.1, AL138479.3, TRGVB, SPTLC1P5, LTB, RP11-364B6.2, RPL12P30, RPL35AP19, UBBP3, RP3-481F12.1, SLC25A41, TRAV18,
ADA, RP3-522D1.2, RP11-175I6.1, RP11-641C17.1, CYP4F30P, RP11-959I15.1, EIF1P3, VWA7, SLC6A11, TBX19, RPL35P9, RPL31P59, AC108925.1, AC068831.11, RPL29P25, HNRNPA1P3, ARMC8P1, RP13-824C8.2, AIPL1, IMMP1L, APOC2, PINLYP, EIF5P1, RP11-485C11.1, TAGAP,
HMGN3P1, LCT, CTD-2651B20.5, IMMP1LP2, HSD17B7P2, COX7CP1, RP11-66N5.2, AC098828.3, TRAV12-3, SIRPB3P, CFAP96, DSG3, RP3-399J4.2, AC093106.4, AC005086.1, NPM1P22, SH2D1A, HIGD1AP10, KBTBD8, LGALS2, DMRT1, RPS8P6, RP11-162A23.5, CFHR3, AC015977.5,
AC093162.3, P2RX3, RPL17P1, NPM1P2, MCHR2, FLACC1, RP11-90H3.2, ZNF14, CYP2W1, RPSAP24, TP53AIP1, HSBP1P2, RPS29P6, CTC-498M16.3, TNFRSF4, RPL21P42, ZDHHC4P1, CTD-2182N23.1, MIA2, AP000344.4, SNRPEP7, RP11-366L18.1, RP11-457K10.2, RP11-33I11.3, HLA-DRB8
